GO term: transmembrane monodehydroascorbate reductase activity
Species: Caenorhabditis elegans
Database: Gene Ontology annotations
Description: Oxidation of monodehydroascorbate outside of a membrane coupled to the reduction of L-ascorbate to monodehydro-L-ascorbate radical on the inner side of a membrane. Electrons get transferred across the membrane during the reaction.
Identifier: GO:0140575
Parent terms: is a oxidoreductase activity
Aspect: molecular function
Evidence codes: ISS sequence or structural similarity

Genes annotated directly (1):
- F55H2.5 (Putative transmembrane ascorbate-dependent reductase CYB561 homolog): enables, ISS
